overhydrated hereditary stomatocytosis
Xenopus tropicalis, Alliance of Genome Resources disease annotations

A macrocytic anemia characterized by macrocytic hemolytic anemia and monovalent cation leak from red blood cells that has material basis in heterozygous mutation in the RHAG gene on chromosome 6p12.3.

Identifier: DOID:0111562
Synonyms: OHS; OHST; potassium-sodium disorder of erythrocyte; Stomatocytosis I
Parent terms: is a autosomal dominant disease; is a macrocytic anemia; is a congenital hemolytic anemia; is a inherited metabolic disorder; is a Acid-Base Imbalance
Evidence codes: IEA electronic annotation

Associated genes (1):
- rhag (Rh associated glycoprotein): implicated via orthology, IEA based on RHAG (Hsa)
